# Seminoma

Organism: Homo sapiens
Source: Enrichr library Rare Diseases AutoRIF Gene Lists
Set type: genes associated with a disease
Resource: https://amp.pharm.mssm.edu/geneshot/

Genes (106):
- HLA-A (major histocompatibility complex, class I, A)
- GPI (glucose-6-phosphate isomerase)
- SRY (sex determining region Y)
- HRAS (HRas proto-oncogene, GTPase)
- TOP2A (DNA topoisomerase II alpha)
- MYC (MYC proto-oncogene, bHLH transcription factor)
- TGFB1 (transforming growth factor beta 1)
- BAK1 (BCL2 antagonist/killer 1)
- SP1 (Sp1 transcription factor)
- ICAM1 (intercellular adhesion molecule 1)
- PDGFRA (platelet derived growth factor receptor alpha)
- MDM2 (MDM2 proto-oncogene)
- GAN (gigaxonin)
- TERT (telomerase reverse transcriptase)
- MAGEA4 (MAGE family member A4)
- GAL (galanin and GMAP prepropeptide)
- DNMT3B (DNA methyltransferase 3 beta)
- TCL1A (TCL1 family AKT coactivator A)
- CD9 (CD9 molecule)
- NUCLEOLIN (nucleolin multifunctional protein)
- GSTP1 (glutathione S-transferase pi 1)
- GDF3 (growth differentiation factor 3)
- CD34 (CD34 molecule)
- PIP (prolactin induced protein)
- FASLG (Fas ligand)
- PRDM1 (PR/SET domain 1)
- PAX8 (paired box 8)
- GRB7 (growth factor receptor bound protein 7)
- PTEN (phosphatase and tensin homolog)
- MKI67 (marker of proliferation Ki-67)
- POU5F1 (POU class 5 homeobox 1)
- REN (renin)
- PATZ1 (POZ/BTB and AT hook containing zinc finger 1)
- ACE (angiotensin I converting enzyme)
- PIWIL1 (piwi like RNA-mediated gene silencing 1)
- OAT (ornithine aminotransferase)
- SALL4 (spalt like transcription factor 4)
- IGF2 (insulin like growth factor 2)
- MTOR (mechanistic target of rapamycin kinase)
- TSPY1 (testis specific protein Y-linked 1)
- SCT (secretin)
- CYP19A1 (cytochrome P450 family 19 subfamily A member 1)
- RET (ret proto-oncogene)
- C2 (complement C2)
- TFAP2A (transcription factor AP-2 alpha)
- PRAME (PRAME nuclear receptor transcriptional regulator)
- PIWIL2 (piwi like RNA-mediated gene silencing 2)
- BAX (BCL2 associated X, apoptosis regulator)
- POLE (DNA polymerase epsilon, catalytic subunit)
- CCND2 (cyclin D2)
- FGFR3 (fibroblast growth factor receptor 3)
- CASP3 (caspase 3)
- PDPN (podoplanin)
- MLH1 (mutL homolog 1)
- KRAS (KRas proto-oncogene, GTPase)
- TG (thyroglobulin)
- BRAF (B-Raf proto-oncogene, serine/threonine kinase)
- CTAG1B (cancer/testis antigen 1B)
- KITLG (KIT ligand)
- SOX17 (SRY-box transcription factor 17)
- SPRY4 (sprouty RTK signaling antagonist 4)
- DPPA3 (developmental pluripotency associated 3)
- AGA (aspartylglucosaminidase)
- BLM (BLM RecQ like helicase)
- KY (kyphoscoliosis peptidase)
- SOX2 (SRY-box transcription factor 2)
- MAGEA1 (MAGE family member A1)
- ABO (ABO, alpha 1-3-N-acetylgalactosaminyltransferase and alpha 1-3-galactosyltransferase)
- FGF4 (fibroblast growth factor 4)
- CDKN1B (cyclin dependent kinase inhibitor 1B)
- EGFR (epidermal growth factor receptor)
- NODAL (nodal growth differentiation factor)
- KIT (KIT proto-oncogene, receptor tyrosine kinase)
- ALPP (alkaline phosphatase, placental)
- ERBB2 (erb-b2 receptor tyrosine kinase 2)
- CDX2 (caudal type homeobox 2)
- FAS (Fas cell surface death receptor)
- GDNF (glial cell derived neurotrophic factor)
- AFP (alpha fetoprotein)
- PTS (6-pyruvoyltetrahydropterin synthase)
- CD5 (CD5 molecule)
- VIP (vasoactive intestinal peptide)
- DNMT3A (DNA methyltransferase 3 alpha)
- AASS (aminoadipate-semialdehyde synthase)
- RHO (rhodopsin)
- CDKN2A (cyclin dependent kinase inhibitor 2A)
- PGC (progastricsin)
- CD44 (CD44 molecule (IN blood group))
- TP53 (tumor protein p53)
- BAD (BCL2 associated agonist of cell death)
- APC (APC regulator of Wnt signaling pathway)
- WT1 (WT1 transcription factor)
- TCF3 (transcription factor 3)
- OLAH (oleoyl-ACP hydrolase)
- MAGEA3 (MAGE family member A3)
- NANOG (Nanog homeobox)
- CD4 (CD4 molecule)
- CEACAM5 (CEA cell adhesion molecule 5)
- CD68 (CD68 molecule)
- DMRT1 (doublesex and mab-3 related transcription factor 1)
- BCR (BCR activator of RhoGEF and GTPase)
- TFAP2C (transcription factor AP-2 gamma)
- SSX2 (SSX family member 2)
- PCNA (proliferating cell nuclear antigen)
- SOX9 (SRY-box transcription factor 9)
- DNMT3L (DNA methyltransferase 3 like)
